# WAY-314480

Organism: Homo sapiens
Source: Probes & Drugs

Targets (9):
- USP2 (ubiquitin specific peptidase 2): biochemical pActivity 5.1
- ALDH1A1 (aldehyde dehydrogenase 1 family member A1): biochemical pActivity 4.6
- FFP: biochemical pActivity 4.05
- HSD17B10 (hydroxysteroid 17-beta dehydrogenase 10): biochemical pActivity 4.4
- KMT2A (lysine methyltransferase 2A): biochemical pActivity 4.65
- MEN1 (menin 1): biochemical pActivity 4.65
- TGR: biochemical pActivity 4.4
- MAPT (microtubule associated protein tau): biochemical pActivity 4.45
- KDM4E (lysine demethylase 4E): biochemical pActivity 4.65
